Organism: Homo sapiens
Source: miEAA, NPInter mature

microRNAs (8):
hsa-miR-199a-5p, hsa-miR-382-5p, hsa-miR-199b-5p, hsa-miR-145-3p, hsa-miR-3129-5p, hsa-miR-486-3p, hsa-miR-5195-3p, hsa-miR-668-3p

microRNA set: CCT4P1
